Organism: Homo sapiens
Source: Harmonizome dataset DisGeNET Gene-Disease Associations
Set type: disease
Association: gene-disease associations curated from genetic association studies
Measurement: genetic association by data aggregation from genome-wide association and other genetic association studies

Genes (59):
CXCL9, TNFRSF8, CDC14A, LPP, GJB3, RIGI, UPF3A, CCL11, KRT20, GSDME, RNASE3, HLA-DRB1, IGH, REL, CLEC16A, AHI1, IFNG, ARHGAP44, PDLIM7, GPSM2, MS4A1, GJB6, NINL, ATM, MLC1,
JAK2, GATA3, DSPP, ELF3, TMPRSS3, MYO6, HLA-DPB1, BIRC5, SLC26A4, SDC1, KCNQ4, TBC1D24, ABCC1, RBM45, GJB2, GIPC3, PLS1, CCN2, JAK1, KLHDC8B, TMC1, MIB1, CCL17, IL13RA2, MITF,
ESRRB, SPARC, CTSK, TGFB1, BCL2, CCL22, IL13, CXCL10, CD274

Gene list: Nodular Sclerosis Classical Hodgkin Lymphoma
Link: https://www.disgenet.org/browser/0/1/0/C0152268
